Organism: Rattus norvegicus
Source: Gene Ontology annotations
Aspect: biological process
Evidence codes: IEA electronic annotation; ISO sequence orthology

Genes annotated directly (2):
- Parp1 (poly (ADP-ribose) polymerase 1): involved in, IEA; ISO
- Xrcc1: involved in, ISO

Further genes annotated to more specific terms (3):
- Rps3 (ribosomal protein S3)
- Rps3l1 (ribosomal protein S3 like 1)
- Fam168a (family with sequence similarity 168, member A)

GO term: regulation of base-excision repair
Any process that modulates the frequency, rate or extent of base-excision repair.
Identifier: GO:1905051
Synonyms: regulation of BER
Parent terms: is a regulation of DNA repair
Regulates: regulates base-excision repair
Child terms with annotated genes: positive regulation of base-excision repair (3)
